endoplasmic reticulum
Caenorhabditis elegans, Gene Ontology annotations

The irregular network of unit membranes, visible only by electron microscopy, that occurs in the cytoplasm of many eukaryotic cells. The membranes form a complex meshwork of tubular channels, which are often expanded into slitlike cavities called cisternae. The ER takes two forms, rough (or granular), with ribosomes adhering to the outer surface, and smooth (with no ribosomes attached).

Identifier: GO:0005783
Synonyms: ER
Parent terms: is a intracellular membrane-bounded organelle; part of cytoplasm; part of endomembrane system
Child terms with annotated genes: endoplasmic reticulum lumen (37); rough endoplasmic reticulum (19); sarcoplasmic reticulum (24); endoplasmic reticulum quality control compartment (4); endoplasmic reticulum exit site (11); perinuclear endoplasmic reticulum (7); endoplasmic reticulum subcompartment (373); endoplasmic reticulum protein-containing complex (57)
Aspect: cellular component
Further genes annotated only to more specific terms: 342
Evidence codes: EXP inferred from experiment; HDA high-throughput direct assay; IBA biological aspect of ancestor; IDA direct assay; IEA electronic annotation; ISS sequence or structural similarity; NAS non-traceable author statement

Genes annotated directly (86):
- gon-1 (A disintegrin and metalloproteinase with thrombospondin motifs gon-1;Peptidase M12B domain-containing protein): located in, EXP PMID:22419820; IEA
- F02E9.1 (Vacuolar ATPase assembly protein VMA22): is active in, IBA | located in, HDA (part of body wall muscle cell) PMID:21611156
- spcs-1 (Signal peptidase complex subunit 1): located in, IDA PMID:12006669; IDA PMID:15716356
- Y57G11C.3 (Putative 6-phosphogluconolactonase): located in, HDA (part of body wall muscle cell) PMID:21611156
- F38B6.6 (Protein O-mannosyl-transferase F38B6.6): is active in, IBA | located in, ISS; IEA
- epg-4 (Ectopic P granules protein 4): is active in, IBA | located in, IDA PMID:20550938
- ttll-12 (Tubulin--tyrosine ligase-like protein 12): located in, HDA (part of body wall muscle cell) PMID:21611156
- uggt-2 (UDP-glucose:Glycoprotein Glucosyltransferase): is active in, IBA | located in, ISS PMID:22073243
- W03F9.1 (ZPR1 jelly-roll domain-containing protein;Zinc finger protein ZPR1 homolog): located in, HDA (part of body wall muscle cell) PMID:21611156
- dsc-4 (Microsomal triglyceride transfer protein homolog): is active in, IBA | located in, IEA | part of, IDA PMID:17924655
- mom-1 (Protein-serine O-palmitoleoyltransferase porcupine): is active in, IBA | located in, ISS
- R04F11.5 (Mitochondrial import inner membrane translocase subunit Tim29): located in, HDA (part of body wall muscle cell) PMID:21611156
- ooc-3 (Chloride channel CLIC-like protein 1): located in, IDA PMID:10769231
- myrf-2 (Myelin regulatory factor homolog 2, N-terminal): located in, NAS PMID:28441531
- fic-1 (Protein adenylyltransferase fic-1): is active in, IBA | located in, IDA PMID:27138431
- ola-1 (Obg-like ATPase 1): located in, HDA (part of body wall muscle cell) PMID:21611156
- glb-18 (Globin domain-containing protein): located in, HDA (part of body wall muscle cell) PMID:21611156
- C01F1.6 (Ankyrin repeat domain-containing protein): colocalizes with, IBA
- acl-5 (Phospholipid/glycerol acyltransferase domain-containing protein): is active in, IBA | located in, IDA PMID:23572076
- tor-2 (Torsin): located in, IDA PMID:12554684; IEA
- T10B10.4 (Glycine N-acyltransferase-like protein): located in, HDA (part of body wall muscle cell) PMID:21611156
- sec-16A.1 (Protein transport protein sec-16A.1): located in, EXP PMID:21478858; IEA
- dpy-18 (Prolyl 4-hydroxylase subunit alpha-1): located in, IDA PMID:12036960; IEA
- cth-2 (Putative cystathionine gamma-lyase 2): located in, HDA (part of body wall muscle cell) PMID:21611156
- pdi-2 (Protein disulfide-isomerase 2): is active in, IBA | located in, IDA PMID:12036960; IEA
- phy-2 (Prolyl 4-hydroxylase subunit alpha-2): located in, IDA PMID:12036960; IEA
- D2024.5 (Mid2 domain-containing protein): located in, HDA (part of body wall muscle cell) PMID:21611156
- pigq-1 (PMT_2 domain-containing protein): located in, HDA (part of body wall muscle cell) PMID:21611156
- sca-1 (Calcium-transporting ATPase): located in, IDA PMID:11559701
- cey-1 (CSD domain-containing protein): located in, HDA (part of body wall muscle cell) PMID:21611156
- T22C1.6 (Transport and Golgi organization protein 1 homolog): located in, HDA (part of body wall muscle cell) PMID:21611156
- ykt-6 (synaptobrevin family protein): located in, ISS PMID:9211930
- slc-30A5 (Proton-coupled zinc antiporter SLC30A5): located in, HDA (part of body wall muscle cell) PMID:21611156
- aldo-1 (Fructose-bisphosphate aldolase 1): located in, HDA (part of body wall muscle cell) PMID:21611156
- chat-1 (CDC50 family protein chat-1): is active in, IBA | located in, EXP PMID:21170358; IEA
- cnb-1 (EF-hand domain-containing protein;Protein phosphatase 2B regulatory subunit cnb-1): located in, HDA (part of body wall muscle cell) PMID:21611156
- hip-1 (STI1 domain-containing protein): located in, HDA (part of body wall muscle cell) PMID:21611156
- set-18 (Histone-lysine N-methyltransferase set-18): located in, HDA (part of body wall muscle cell) PMID:21611156
- C47D12.2 (Dymeclin): located in, HDA (part of body wall muscle cell) PMID:21611156
- arf-1 (ADP-ribosylation factor 1-like 2): located in, IDA PMID:15576487
- tct-1 (Translationally-controlled tumor protein homolog): located in, HDA (part of body wall muscle cell) PMID:21611156
- M05D6.5 (HIG1 domain-containing protein): located in, HDA (part of body wall muscle cell) PMID:21611156
- rml-1 (UTP--glucose-1-phosphate uridylyltransferase): located in, HDA (part of body wall muscle cell) PMID:21611156
- pfut-1 (GDP-fucose protein O-fucosyltransferase 1): located in, ISS; IEA; ISS PMID:21966509
- cup-2 (Derlin-1): located in, IDA PMID:19509052; HDA (part of body wall muscle cell) PMID:21611156
- mboa-6 (Lysophospholipid acyltransferase 5): located in, ISS PMID:18782225
- selt-1.1 (Thioredoxin reductase-like selenoprotein T homolog selt-1.1): located in, EXP PMID:28347729; IEA
- haf-6 (ABC transporter ATP-binding protein;Mitochondrial potassium channel ATP-binding subunit): located in, IDA (part of germ line; part of intestinal cell) PMID:16723499
- M176.4 (lysoplasmalogenase): located in, HDA (part of body wall muscle cell) PMID:21611156
- slfl-3 (Schlafen-like protein 3): located in, HDA (part of body wall muscle cell) PMID:21611156
- car-1 (Protein LSM14 homolog car-1): located in, IDA PMID:16267265
- myrf-1 (Myelin regulatory factor homolog 1, N-terminal): located in, IDA PMID:21989027; NAS PMID:28441531
- R05D11.9 (Sphingomyelin phosphodiesterase 4): located in, ISS PMID:16517606
- allo-1 (Allophagy receptor allo-1): located in, HDA (part of body wall muscle cell) PMID:21611156
- bus-18 (Lysophosphatidylinositol acyltransferase 10): is active in, IBA | located in, IDA PMID:20668164
- pyk-2 (Pyruvate kinase): located in, HDA (part of body wall muscle cell) PMID:21611156
- acl-4 (Phospholipid/glycerol acyltransferase domain-containing protein): is active in, IBA | located in, IDA PMID:23572076
- ric-3 (Resistance to inhibitors of cholinesterase protein 3): is active in, IBA | located in, ISS
- srp-1 (Serpin domain-containing protein): located in, HDA (part of body wall muscle cell) PMID:21611156
- cni-1 (Protein cornichon homolog 1): located in, IDA PMID:24094107
- F36F2.1 (Actin-binding Rho-activating protein): located in, HDA (part of body wall muscle cell) PMID:21611156
- glr-1 (Glutamate receptor 1): located in, EXP PMID:24094107; IEA
- let-767 (Very-long-chain 3-oxooacyl-coA reductase let-767): is active in, IBA | located in, IDA PMID:18390550
- F20D6.11 (Rieske domain-containing protein): located in, ISS PMID:15764604
- acs-22 (Very long-chain fatty acid transport protein;long-chain-fatty-acid--CoA ligase): located in, IDA PMID:22927462
- ooc-5 (Torsin-like protein): located in, IDA PMID:11714689; IEA
- skn-1 (BZIP domain-containing protein;Protein skinhead-1): located in, IDA PMID:24068940
- uggt-1 (UDP-Glucose Glycoprotein glucosylTransferase): is active in, IBA | located in, ISS PMID:22073243
- bre-1 (GDP-mannose 4,6 dehydratase 1): located in, HDA (part of body wall muscle cell) PMID:21611156
- hut-1 (UAA transporter): located in, IDA (part of intestine) PMID:19270184
- catp-8 (putative manganese-transporting ATPase catp-8): is active in, IDA PMID:32905774 | located in, IEA
- itr-1 (Inositol 1,4,5-trisphosphate receptor itr-1): located in, IDA PMID:15498499; IEA
- exl-1 (Chloride intracellular channel exl-1): located in, IDA PMID:16737711
- nra-4 (Nicotinic receptor-associated protein 4): located in, IDA PMID:19609303
- ipla-1 (Intracellular phospholipase A1): located in, IDA PMID:20668164
- nra-2 (Nicalin): located in, IDA PMID:19609303
- tfg-1 (Protein tfg-1): located in, EXP PMID:21478858; IEA
- pfd-2 (Prefoldin subunit 2): located in, HDA (part of body wall muscle cell) PMID:21611156
- pkd-2 (Polycystin-2): located in, IDA PMID:16943275
- cogc-3 (Conserved oligomeric Golgi complex subunit 3;Conserved oligomeric Golgi complex subunit 3 C-terminal domain-containing protein): located in, IDA PMID:16354716
- lpin-1 (LNS2/PITP domain-containing protein): located in, IDA PMID:19494125; IDA PMID:24449268
- prmt-1 (Protein arginine N-methyltransferase 1): located in, HDA (part of body wall muscle cell) PMID:21611156
- rsd-2 (AF-9 ANC1 homology domain-containing protein;RSD-2 domain-containing protein): located in, IDA PMID:18430922
- zig-12 (Ig-like domain-containing protein): located in, HDA (part of body wall muscle cell) PMID:21611156
- C04G6.4 (Protein TIC): located in, HDA (part of body wall muscle cell) PMID:21611156
- W04A8.4 (3'-5' exonuclease domain-containing protein): located in, HDA (part of body wall muscle cell) PMID:21611156

Genes annotated directly: is active in, IBA (147):
- C50D2.7 (putative ADP-dependent glucokinase)
- sacm-1L (Phosphatidylinositol-3-phosphatase SAC1)
- pdr-1 (E3 ubiquitin-protein ligase parkin;RBR-type E3 ubiquitin transferase;Ubiquitin-like domain-containing protein)
- C13F10.5 (SAYSvFN domain-containing protein)
- T07A9.12 (uncharacterized protein)
- trap-3 (Translocon-associated protein subunit gamma)
- M04D5.1 (Thioredoxin domain-containing protein)
- dhhc-8 (Palmitoyltransferase)
- fkb-5 (peptidylprolyl isomerase)
- pgap-1 (GPI inositol-deacylase)
- sec-20 (Sec20 C-terminal domain-containing protein)
- uso-1 (Uso1_p115_head domain-containing protein)
- dnj-7 (J domain-containing protein)
- stdh-1 (Putative steroid dehydrogenase 1)
- dhhc-1 (Palmitoyltransferase)
- Y38E10A.22 (Armadillo-type protein;CID domain-containing protein;GLOBIN domain-containing protein)
- spe-10 (Palmitoyltransferase spe-10)
- F18H3.4 (Lebercilin domain-containing protein)
- srdf-3 (Polyprenal reductase)
- T27F6.6 (Putative neutral sphingomyelinase)
- acs-17 (long-chain-fatty-acid--CoA ligase)
- ire-1 (Serine/threonine-protein kinase;non-specific serine/threonine protein kinase)
- Y49E10.4 (protein disulfide-isomerase)
- acs-13 (Long-chain-fatty-acid--CoA ligase)
- copg-1 (Coatomer subunit gamma;putative coatomer subunit gamma)
- pigw-1 (Phosphatidylinositol-glycan biosynthesis class W protein)
- rab-1 (RAB family)
- F23F1.2 (EF-hand domain-containing protein)
- parn-1 (3'-5' exoribonuclease parn-1)
- ergi-2 (Endoplasmic reticulum-Golgi intermediate compartment protein 2)
- F01F1.15 (DUF3456 domain-containing protein)
- dhhc-4 (DHHC-types zinc finger protein;Palmitoyltransferase;Zinc finger DHHC domain-containing protein 4)
- T01G1.4 (Alkyl transferase)
- mans-3 (alpha-1,2-Mannosidase)
- tmed-4 (GOLD domain-containing protein)
- sel-9 (Suppressor/enhancer of lin-12 protein 9)
- acl-1 (Putative 1-acyl-sn-glycerol-3-phosphate acyltransferase acl-1)
- tex-2 (SMP-LTD domain-containing protein)
- spl-3 (sphinganine-1-phosphate aldolase)
- C26C6.9 (GOLD domain-containing protein)
- enpl-1 (Endoplasmin homolog)
- dhs-5 (putative oxidoreductase dhs-5)
- tmed-13 (GOLD domain-containing protein)
- Y73F8A.26 (Leprecan-like alpha-helical domain-containing protein)
- mans-1 (alpha-1,2-Mannosidase)
- acl-12 (Putative 1-acyl-sn-glycerol-3-phosphate acyltransferase acl-12)
- epg-3 (Ectopic P granules protein 3;Transmembrane protein 49)
- txdc-12.1 (Thioredoxin domain-containing protein)
- stim-1 (Stromal interaction molecule 1)
- metl-9 (DREV methyltransferase)
- let-268 (Procollagen-lysine,2-oxoglutarate 5-dioxygenase)
- tmed-3 (GOLD domain-containing protein)
- tmed-1 (GOLD domain-containing protein)
- hhat-1 (Protein-cysteine N-palmitoyltransferase HHAT)
- W08F4.3 (Sigma non-opioid intracellular receptor 1)
- syx-18 (t-SNARE coiled-coil homology domain-containing protein)
- stdh-2 (Putative steroid dehydrogenase 2)
- eas-1 (putative Golgi transport protein 1)
- dhhc-7 (Palmitoyltransferase)
- calu-2 (EF-hand domain-containing protein)
- ubxn-4 (UBX domain-containing protein 4)
- acs-3 (Long-chain-fatty-acid--CoA ligase)
- pdi-6 (Protein disulfide-isomerase A6 homolog)
- erd-2.1 (ER lumen protein-retaining receptor erd-2.1)
- stdh-4 (Putative steroid dehydrogenase 4;Steroid dehydrogenase)
- hhat-2 (Homolog of Hedgehog AcylTransferase)
- algn-3 (dolichyl-P-Man:Man5GlcNAc2-PP-dolichol alpha-1,3-mannosyltransferase)
- smim-14 (Small integral membrane protein 14)
- sptl-1 (Serine palmitoyltransferase 1)
- nte-2 (Putative patatin-like phospholipase domain-containing protein M110.7)
- spl-2 (sphinganine-1-phosphate aldolase)
- use-1 (Vesicle transport protein USE1)
- nte-1 (Patatin-like phospholipase domain-containing protein ZK370.4)
- C14B9.2 (putative protein disulfide-isomerase A4)
- Y92H12BL.1 (TRAM domain-containing protein;Threonylcarbamoyladenosine tRNA methylthiotransferase)
- dhhc-6 (Palmitoyltransferase)
- acl-9 (Phospholipid/glycerol acyltransferase domain-containing protein)
- strm-1 (Sterol 4-C-methyltransferase strm-1)
- ergi-3 (Endoplasmic reticulum-Golgi intermediate compartment protein 3)
- hrdl-1 (E3 ubiquitin-protein ligase hrd-like protein 1)
- mans-4 (alpha-1,2-Mannosidase)
- Y48E1B.17 (PIG-P domain-containing protein)
- Y59C2A.2 (Membralin;TMV resistance protein N-like)
- fkb-4 (peptidylprolyl isomerase)
- tmed-10 (GOLD domain-containing protein)
- dhhc-9 (Palmitoyltransferase)
- K09A9.6 (Aspartyl/asparaginy/proline hydroxylase domain-containing protein)
- Y47H9C.8 (NACHT_N domain-containing protein)
- hyl-2 (Ceramide synthase hyl-2)
- dhhc-10 (Palmitoyltransferase)
- mans-2 (Mannosyl-oligosaccharide 1,2-alpha-mannosidase mans-2)
- fath-1 (Fatty acid 2-hydroxylase)
- pdi-1 (Protein disulfide-isomerase 1)
- C56C10.9 (45 kDa calcium-binding protein)
- dhhc-11 (Palmitoyltransferase)
- dnj-28 (J domain-containing protein)
- acbp-5 (Acyl-CoA-binding domain-containing protein 6)
- dnj-20 (DnaJ homolog dnj-20)
- ergi-1 (Endoplasmic reticulum-Golgi intermediate compartment protein 1)
- F46C5.9 (WD_REPEATS_REGION domain-containing protein)
- acl-8 (Phospholipid/glycerol acyltransferase domain-containing protein)
- algn-10 (Dol-P-Glc:Glc(2)Man(9)GlcNAc(2)-PP-Dol alpha-1,2-glucosyltransferase)
- acl-11 (Phospholipid/glycerol acyltransferase domain-containing protein)
- dhhc-12 (Palmitoyltransferase)
- acs-18 (Long-chain-fatty-acid--CoA ligase)
- pdi-3 (Protein disulfide-isomerase)
- spl-1 (Sphingosine-1-phosphate lyase)
- F01F1.11 (PAP-associated domain-containing protein)
- rab-19 (Ras-related protein Rab-43)
- B0511.12 (Pecanex-like protein)
- acl-14 (Phospholipid/glycerol acyltransferase domain-containing protein)
- tmed-12 (GOLD domain-containing protein)
- K10C3.4 (Transmembrane protein 98)
- dhhc-3 (Palmitoyltransferase)
- cdc-50.B (Cell cycle control protein 50A)
- art-1 (putative very-long-chain enoyl-CoA reductase art-1)
- spe-21 (Palmitoyltransferase)
- ubxn-3 (UBX domain-containing protein 3)
- ZK792.7 (Calcineurin-like phosphoesterase domain-containing protein;Inner membrane protein)
- ubc-14 (Ubiquitin-conjugating enzyme E2 G2)
- pmr-1 (Calcium-transporting ATPase)
- dhhc-2 (Palmitoyltransferase)
- T02E1.7 (surfeit locus protein 4)
- lem-4 (Ankyrin repeat and LEM domain-containing protein 2 homolog)
- algn-1 (Chitobiosyldiphosphodolichol beta-mannosyltransferase)
- W03G11.2 (uncharacterized protein)
- aip-1 (AN1-type domain-containing protein)
- acs-4 (long-chain-fatty-acid--CoA ligase)
- stdh-3 (Putative steroid dehydrogenase 3)
- lagr-1 (putative ceramide synthase lagr-1)
- hyl-1 (Ceramide synthase hyl-1;TLC domain-containing protein)
- ZK973.11 (Thioredoxin domain-containing protein)
- ubc-26 (Ubiquitin-conjugating enzyme E2 J2)
- C34F6.7 (uncharacterized protein)
- trap-1 (Translocon-associated protein subunit alpha)
- txdc-12.2 (Thioredoxin domain-containing protein)
- sft-4 (Surfeit locus protein 4 homolog)
- csq-1 (Calsequestrin)
- acs-15 (long-chain-fatty-acid--CoA ligase)
- ubc-23 (UAS domain-containing protein)
- pigl-1 (N-acetylglucosaminylphosphatidylinositol deacetylase)
- acl-2 (1-acylglycerol-3-phosphate O-acyltransferase;Putative 1-acyl-sn-glycerol-3-phosphate acyltransferase acl-2)
- fkb-3 (peptidylprolyl isomerase)
- Y52B11A.3 (Cytochrome-b5 reductase;cytochrome-b5 reductase)
- acs-5 (Long-chain-fatty-acid--CoA ligase)
- M79.2 (Phospholipid/glycerol acyltransferase domain-containing protein)
- acl-13 (Acyltransferase C-terminal domain-containing protein;Phospholipid/glycerol acyltransferase domain-containing protein)

Genes annotated directly: located in, IEA (40):
aagr-3 algn-13 asna-1 bmy-1 C15C8.4 C47E12.3 ccdc-47 cert-1 cnx-1 crt-1 dnj-27 dpm-1 emc-6 erl-1 ero-1 F21D5.7 F32D1.3 F48E8.4 fkb-1 K08F4.3 kqt-3 mogs-1 png-1 rer-1 rib-1
ribo-1 sec-16A.2 sec-31 sedl-1 sul-1 tor-1 trap-2 trap-4 trpp-1 trpp-4 trpp-5 Y105E8A.2 Y37E11AM.3 Y54G2A.18 Y92H12A.5

Genes annotated directly: is active in, IBA | located in, IEA (11):
serp-1.1, serp-1.2, icmt-1, F10C2.5, slc-30A9, npp-25, odr-8, ZC506.1, M01E11.1, rnf-5, arv-1

Genes annotated directly: located in, ISS; IEA (4):
pad-2, srpa-68, srpa-72, trpp-3

Complexes and other annotated entities (1):
- myrf-1-myrf-2 complex: located in, NAS PMID:28441531
